Disease: familial progressive hyperpigmentation with or without hypopigmentation
Species: Xenopus tropicalis
Database: Alliance of Genome Resources disease annotations
Description: A skin disease characterized by progressive, diffuse hyperpigmentation of variable intensity sometimes associated with cafe-au-lait macules and larger hypopigmented ash-leaf macules that has material basis in heterozygous mutation in the KITLG gene on chromosome 12q21.32.
Identifier: DOID:0111373
Synonyms: familial progressive hyperpigmentation; FPHH; melanosis universalis hereditaria; MUH
Parent terms: is a autosomal dominant disease; is a Hyperpigmentation
Evidence codes: IEA electronic annotation

Associated genes (1):
- kitlg (KIT ligand): implicated via orthology, IEA based on KITLG (Hsa)
